Factor: GRHL2 (grainyhead like transcription factor 2)
Organism: Homo sapiens
Source: ChIP-Atlas target genes
Method: ChIP-seq peaks within 5 kb of the transcription start site, averaged over public experiments; at most 1,000 genes are listed

Genes ranked by mean peak score (1000):
CDS1, ALDH3B2, HIPK4, SCYL3, PATZ1, KCNJ15, SLC44A2, OVOL2, TET3, RBBP8NL, MLLT11, CDC42SE1, COMT, TMPRSS13, ATP8B1, RAB11FIP1, LIMK2, ENSA, BANP, PROM2, BAIAP2, CALML5, RASEF, MPHOSPH10, MCEE,
PPARD, ZBTB7B, RABGAP1, KRT8, IGSF9, CFAP45, MACROD1, GRHL2, TMTC2, SMAGP, CGN, SLC16A11, TFAP2A, PIK3C2G, TFAP2C, SLC61A1, PCDH1, RGL2, ECH1, EPN3, TSPAN14, SMARCD2, PCF11, WBP4, ELF1,
ERP27, TMEM79, SMG5, ITPKC, COQ8B, NAA38, CHD3, PLA2G4B, RNF225, UFSP1, ACHE, RGS8, ERCC1, UPK3BL1, VASN, CD55, UPK3BL2, MAPK10, PRSS8, BCL6, UNC13D, PRKAG2, HEBP2, PPFIBP2, KNOP1,
IQCK, RBM15B, MANF, CERCAM, SEMA3C, MATCAP2, ANLN, MAP3K13, VEGFC, RAB24, PRELID1, STX10, IER2, ZNF433, CLDN9, NFKBIZ, MALL, EHF, MYBPC3, PDXDC1, GATAD2A, STX19, ZNF398, ERBB3, SRSF9,
DYNLL1, TACSTD2, LRP10, TPCN1, BOK, HIVEP2, CRYBG2, EPHB3, C2CD2, FCRLB, FAM110A, CYB561, PAK1, FAF1, LDAF1, DNAH3, PHF2, ESRP2, PSMD7, PEDS1-UBE2V1, PEDS1, CSNK1A1, C1orf198, RGS3, NOTCH3,
NKPD1, BFSP1, ACMSD, SLC37A1, TMEM54, ARHGAP32, TSPAN1, PIK3R3, P3R3URF-PIK3R3, P3R3URF, TOP6BL, TPD52L1, GRHL1, GNAS, RAB15, SHISA9, FOXN1, ZNF44, LAD1, DOP1B, ATF3, DNMBP, SDC4, DLGAP4, TJP2,
IGSF5, ARHGAP8, VWA1, MYO6, TMEM184A, LCN2, SFN, FBXO32, COL18A1, ZNF823, CATSPER3, ZNF700, NECTIN4, CBLC, RUNX2, FBRSL1, RHBDF1, ERVW-1, HSPA1B, LMNA, CMTR2, AKAP9, TMEM205, RAB3D, CCDC159,
SERTAD2, MRPS2, PIERCE1, SH3GLB2, EEA1, TMEM95, KCTD11, GRAMD2B, STIM2, FRMD4A, NAALADL2, ZNF212, SPRR2F, UBALD2, CSK, CST6, HEXD, MATR3, TUFT1, TBX6, ZBTB7C, GTF3C2, ARF6, SCAMP4, ADAT3,
SLC26A5, VIPR1, PRSS22, MGMT, PALM3, PRR15L, GRAMD1C, FRRS1, ZNF692, TLE1, MLPH, ZNF385A, MCCC1, LYRM1, DCUN1D3, ARHGAP40, STRN, SMYD3, DOCK6, RPEL1, EPS8, SWI5, GOLGA2, ATXN7, MARCHF7,
ZNF681, RPSA2, AFG1L, TEAD3, DDAH1, IL27, ALOX15, TMEM256, NLGN2, GGCT, E2F8, TBC1D14, MTSS2, HMGB2, RARG, LRP2BP, PSENEN, LIN37, SRGAP3, JUNB, MYZAP, GCOM1, NCK2, TMEM210, NIBAN2,
FBXO27, LRRC26, PTK6, MCAT, MPIG6B, LY6G6D, LY6G6C, HDGFL3, CDC42BPG, TMEM254, LIMA1, GPR107, CEP15, S100A16, PGS1, RAB36, PKP1, DCAKD, LTBR, DDX42, CCDC47, CAP2, TMPRSS11F, MACC1, CFAP74,
NR2F6, P2RX2, BCAS4, TRAF4, ARRDC3, LPIN3, ZBTB20, EFS, PKP2, AP3D1, CRIP1, TSLIG3A, TMED3, TLE3, RABGEF1, ARL8B, IQSEC1, SAR1B, PRPF40B, KALRN, MPP7, DENND2D, CYB5R2, HID1, UNK,
EVPL, ATIC, ACER2, BPI, H3-3B, TCAF2, BCL3, RAB29, ANKRD36, URB1, MYL12B, ZNF20, MIOS, ANKRD36C, TMEM265, PA2G4, NEDD9, ELOVL1, TRIM38, ANXA4, ELF3, RBM47, MSH5, CLIC1, RIPOR1,
IQANK1, RAB12, USP47, ROPN1B, KIFC2, ZFTRAF1, PRKG1, PRRC2B, TXN2, KRT80, SORT1, ALDOA, CLUH, BNIPL, TRIM16L, SCOC, CAMK2G, CDC6, TEN1, ACOX1, TNK2, RTL10, GNB1L, SEMA4A, GPR157,
UPK2, SUSD1, RAB11A, ARAP2, PUS10, PEX13, HILPDA, LOC389199, AFAP1, HOPX, TTK, MTFR1, PLA2G2F, VPS37C, ARHGAP27, WNT2B, EFNA3, ZBTB42, TMPRSS11E, CIITA, IDH2, DLG3, SH3TC2, ADGRG1, TSTD1,
CLDN4, KDM6B, MESP1, ID1, RAPGEF3, KRT18, RNF144A, TNKS2, ATP6V0A4, SLC11A2, MRPL58, CC2D2B, TMBIM1, SEMA3E, GNE, LY6D, RPS18, B3GALT4, PLEKHH3, EID2, HSFX4, ADIPOQ, NXT1, KCNK1, ACP3,
VPS52, ANXA9, STRADA, BIN2, MIDEAS, GBP3, VDAC1, HSFX3, RNF224, CYSRT1, SLC4A7, SLC34A3, MGP, DTNB, SHISA5, RPL12, LRSAM1, ADARB1, PLPP2, CLN8, TBK1, PPIL2, ZHX2, KDM5B, ZMYND8,
GOLGA7B, NFATC4, ACER1, CD46, UQCC4, MARVELD3, TRPM4, HRC, ZNF440, NXT2, TRIM46, KRTCAP2, GSTP1, WEE1, ZDHHC18, CCN1, TMC8, TMC6, GMFB, FAM43A, KLHL25, AQP5, PLEKHF2, USP3, TAS2R40,
ANKRD22, PITPNM3, CXXC5, RHOV, GNG13, FBRS, S100A10, NUDT8, PACC1, BMF, SPATA9, RHOBTB3, ZNF410, ANAPC1, VTCN1, PRKCH, INPP4B, GPBP1, CCT2, SLC16A3, LENG1, PSCA, SPATA2, LOC114841035, FKBP2,
SCPEP1, GGA1, RALBP1, SLC25A42, FUT1, FGF21, PIWIL3, GRB7, GLRX5, PLAAT2, NR4A3, WIPI1, DENND10, DSC1, OXR1, ERLIN1, NUMA1, LRTOMT, SLC7A5, ITGB4, KIF5C, POGLUT3, FAM25A, SCARB2, FAM47E,
NBEAL2, CCDC12, PHACTR4, TBX2, EDDM3A, UNKL, PDE6G, ZNF768, DEF8, GPR37, STAP2, MPND, SULT2B1, RNF181, LMCD1, SLC6A6, DEPTOR, PEX26, SRP68, SPATA31J1, SUN2, CATSPERB, HSDL1, DNAAF1, EMP2,
CANT1, NHSL3, BCL2L1, EPHA1, RASSF7, LMNTD2, CAB39L, IGFL1, HRH1, MRPL53, EIF2AK2, ERLN, LRCH3, LYL1, ZHX3, RNF216, SPTSSB, NDUFS6, MRPL36, GLTP, IQCE, BRAT1, COMMD7, DAAM1, TRIM6-TRIM34,
TRIM6, P2RY6, LSMEM1, MAL, B4GALT3, EFNA1, HSP90B1, TRPC4AP, HACL2, PRSS27, HEXB, TIPARP, EIF2B5, SMIM14, GOLGA5, XCR1, ATAT1, LHPP, REPIN1, GNA13, NCOA3, C1QTNF6, ELF5, TEX14, FANK1,
TDRD12, PDCD2, LYPLA1, EXOC6B, SENP1, PFKM, TTC7B, PAN2, IL23A, IL38, TGM1, ZNF420, BNIP3L, OVOL1, PHACTR2, SETD1B, GASK1B, SLC39A1, CREB3L4, RNF223, MLLT6, PEX10, FRAT2, CLIC3, MYLIP,
TMEM40, AIF1L, TMPRSS4, LRCH4, FBXO24, UFL1, SERTAD4, RPL22L1, FNIP2, UBL4B, LIMCH1, ADGRF4, TFAP2B, MOCS1, CRISP3, ZNF780A, RABL6, SYTL5, UEVLD, SLFN11, VGLL1, TACC1, RIMS1, PNRC2, B3GNT3,
STS, PBX3, HNRNPF, DRG2, RHOC, PDE4D, CD274, USP54, H2BC17, H2AC17, NACA, MTMR1, ZFHX3, RABGAP1L, PDGFB, APOL4, TAB3, MTAP, KLF8, SMTN, C9orf152, ZHX1-C8orf76, ZHX1, MID1, TRAPPC8,
BATF, NFE2L2, PPDPF, DEGS1, RASA3, BCAS1, SULF2, PPP2R5C, PAXX, ARID2, PHAF1, CLCN3, NOLC1, CEACAM19, KIFC3, PPP1R13L, LIMS1, SLC35A3, LOC389831, FAM178B, ARHGEF19, ALCAM, CD8A, CCNG2, FAM53B,
IL36RN, YWHAB, ATOX1, PLEKHG6, ARHGAP21, GSE1, NEBL, SAMTOR, PGM2, CYP2J2, RTL8B, RNF13, MAP3K9, S1PR5, EOLA1, SPDEF, SAMD10, PAQR7, PRPF6, RABEP2, TANK, POLR1G, AP5B1, TUBA4B, TUBA4A,
STK16, GLB1L, GPNMB, GJB3, RPN2, MROH8, ZNF217, PHC1, PHF20, H2BC21, H2AC21, H2AC20, KRT24, GSR, IDH1, DYNC2I1, TM7SF2, ASF1A, DDX5, KRTAP5-10, MSL2, VPS54, PLXNB2, RNF24, PATJ,
MITD1, NSUN6, ARL5B, RDH5, TBC1D16, GALNT9, ANKRD36B, C4orf36, FHIP2A, NAT16, KRTAP3-1, TPD52, UPK3B, FETUB, EPB41L1, NRDE2, TLCD1, RPL23A, NEK8, ENDOU, AADAC, LSM14A, RCC2, KATNAL2, SLC7A2,
H2AJ, LY6E, PTPRE, TNNT2, PEX16, LARGE2, SHTN1, HEXIM2, HSF5, NIPSNAP1, SLC3A2, REXO2, PPM1A, ST3GAL4, MSMB, PLCXD1, RNH1, IL17RE, DNAJA2, MAPK6, TSKU, KLF6, ZFP36, UBALD1, HK1,
JUP, CCDC81, PDE4DIP, PHYHIPL, SLITRK6, SIDT1, LYPLAL1, MBNL2, SIGLEC5, PHTF2, SLC4A10, A4GALT, PLEKHG2, SLC25A43, CCDC120, SGMS2, ADAM15, ZNF443, ST14, IL1R1, RAB11B, ADSS2, OAZ3, MTCL2, THUMPD1,
STX17, GDF5, CEP250, BAZ2A, ATP1A1, ARLN, AIFM1, TBC1D4, HDLBP, SNX33, PPM1F, CNKSR3, TOLLIP, PERP, TRIM17, MRPL9, N4BP1, TBCK, AIMP1, SYT8, RNF32, MYRIP, MAL2, SCNN1B, OR10G2,
PLCD3, ACBD4, NADK, MINDY4B, TRIP10, LRRC75B, GPR108, SDR9C7, WDR24, LPP, SVIL, GSK3B, RIT1, FZD7, NPR3, FAM219B, IMPDH1, EHD1, IPPK, PLPP3, CDH7, SAPCD2, ZNF563, HPS3, TENT5B,
JADE1, VDR, ARHGAP10, RBL2, SPEF1, CENPB, CDC25B, ZNHIT2, ZG16, FAU, ELP3, TYW2, ZNF274, NAA40, NUDT19, B4GALT4, TINF2, DDN, GPRC5A, SVOPL, MIF, RGL1, TMEM8B, FAM221B, CD36,
ZNF22, RXRA, HSBP1, MYLK, CLTC, NFKBIA, REEP5, EYA2, SMIM5, ATP11B, ARSG, ERRFI1, TAX1BP1, OTX1, LIG4, ABHD13, ETFA, DUSP2, SIGIRR, NPDC1, RASGRF1, CLDN10, DOCK2, AGAP3, DDI2,
PIK3R1, ANK3, CHSY1, ITPRID1, VSIG10L, SLC25A45, CETN3, HOXC10, ATAD2B, CYP4F2, KLF7, METRNL, TOX2, MINK1, SIAH2, POFUT1, PLAGL2, CPLX2, C1orf74, SH3BP5, WSB2, PPP1R3F, NET1, IKZF2, AFF4,
CCDC30, EHD4, CASTOR1, PLXNB3, ATP8B3, FURIN, EIF4G1, SERTAD1, TEX44, OSTF1, NMRK1, MOSPD1, EFNB2, HIPK1, SLC9A2, ESRP1, BLNK, KRT2, A2ML1, VEPH1, VPS26C, SRPRB, GSN, PHGDH, ST3GAL1,
MRPL24, TNFSF15, EIF1AD, BANF1, NRAS, PXMP4, CYP4F8, KCNC3, ZNF436, PYM1, DGKA, SLURP1, NEU1, RAPGEF1, E4F1, NR2F2, AKR1C2, ZNF254, TFAP2E, SLC9A7, SKA1, HSBP1L1, QTMAN, PGLS, NMRAL1,
HMOX2, PFKFB4, ZER1, ATP2C2, ARRB1, IL12A, SNX13, IVL, ITSN2, LYPD3, LOC102723996, ICOSLG, TAF1B, SYBU, PPOX, BTG1, NUP205, NCALD, RAD23B, THEM6, FOSL2, JARID2, PIGA, DST, PIP4P1
